Phenotype: decreased cellular cAMP level during glucose starvation
Species: Schizosaccharomyces pombe
Database: PomBase single-locus phenotype annotations
Description: A cell phenotype in which the amount of trehalose measured in a cell is lower than normal when the cell is subject to glucose starvation.
Identifier: FYPO:0001662
Synonyms: decreased cellular cAMP level during glucose depletion; decreased cellular cAMP level during glucose deprivation; decreased cellular cyclic AMP level during cellular response to glucose starvation; reduced cellular cAMP level during glucose starvation
Parent terms: is a decreased cellular cAMP level

Genes whose perturbation gives this phenotype (1):
- git1 (C2 domain protein Git1): git1delta (deletion, Substance quantification) PMID:16489217
